Organism: Homo sapiens
Source: miEAA, miRBase Seed family mature

microRNAs (1):
hsa-miR-556-5p

microRNA set: AUGAGCU
